PMC1617297__F2
Homo sapiens, Harmonizome dataset PFOCR Pathway Figure Associations 2024

Cell-signaling networks induced by Pichinde virus infection as analyzed using the Ingenuity pathway analysis knowledge base (Pathway Figure Optical Character Recognition, )

Study: PMC1617297
Link: https://pfocr.wikipathways.org/figures/PMC1617297__F2.html
Set type: pathway
Association: protein-pathway associations extracted from figures in published literature
Measurement: association by literature curation

Genes (30):
- ARNT (aryl hydrocarbon receptor nuclear translocator)
- CBL (Cbl proto-oncogene)
- DCTN1 (dynactin subunit 1)
- DPT (dermatopontin)
- E2F1 (E2F transcription factor 1)
- E2F2 (E2F transcription factor 2)
- E2F3 (E2F transcription factor 3)
- EDNRA (endothelin receptor type A)
- EGR2 (early growth response 2)
- ERCC2 (ERCC excision repair 2, TFIIH core complex helicase subunit)
- FHIT (fragile histidine triad diadenosine triphosphatase)
- FOS (Fos proto-oncogene, AP-1 transcription factor subunit)
- ID3 (inhibitor of DNA binding 3)
- MYC (MYC proto-oncogene, bHLH transcription factor)
- NFKBIE (NFKB inhibitor epsilon)
- PGR (progesterone receptor)
- PLCB1 (phospholipase C beta 1)
- PRKCI (protein kinase C iota)
- PTEN (phosphatase and tensin homolog)
- PVR (PVR cell adhesion molecule)
- RB1 (RB transcriptional corepressor 1)
- RELA (RELA proto-oncogene, NF-kB subunit)
- RFC1 (replication factor C subunit 1)
- SRF (serum response factor)
- TERT (telomerase reverse transcriptase)
- TP53 (tumor protein p53)
- TP73 (tumor protein p73)
- XPA (XPA, DNA damage recognition and repair factor)
- XPO1 (exportin 1)
- ZNF148 (zinc finger protein 148)
